Organism: Homo sapiens
Source: miEAA, miRPathDB GO Biological process mature

microRNAs (42):
hsa-let-7c-5p hsa-miR-101-3p hsa-miR-103a-3p hsa-miR-125a-5p hsa-miR-128-1-5p hsa-miR-128-2-5p hsa-miR-128-3p hsa-miR-130a-3p hsa-miR-133b hsa-miR-135a-5p hsa-miR-140-5p hsa-miR-144-3p hsa-miR-145-5p hsa-miR-146a-5p hsa-miR-149-5p hsa-miR-155-5p hsa-miR-15a-5p hsa-miR-182-5p hsa-miR-199a-5p hsa-miR-200a-3p hsa-miR-200b-3p hsa-miR-200c-3p hsa-miR-203a-3p hsa-miR-205-5p hsa-miR-21-5p
hsa-miR-221-3p hsa-miR-26a-5p hsa-miR-27a-3p hsa-miR-29b-3p hsa-miR-34a-5p hsa-miR-34b-5p hsa-miR-34c-5p hsa-miR-429 hsa-miR-449a hsa-miR-4799-5p hsa-miR-491-5p hsa-miR-5003-5p hsa-miR-543 hsa-miR-574-3p hsa-miR-590-5p hsa-miR-629-5p hsa-miR-9-5p

microRNA set: transforming growth factor beta receptor signaling pathway
